GO term: katanin complex
Species: Gallus gallus
Database: Gene Ontology annotations
Description: A complex possessing an activity that couples ATP hydrolysis to the severing of microtubules; usually a heterodimer comprising a catalytic subunit (often 60kDa) and a regulatory subunit (often 80 kDa).
Identifier: GO:0008352
Parent terms: is a microtubule associated complex; part of microtubule organizing center
Aspect: cellular component
Evidence codes: IBA biological aspect of ancestor; IEA electronic annotation

Genes annotated directly (3):
- KATNB1 (katanin regulatory subunit B1): part of, IEA; IBA
- A0A8V0ZR02: part of, IBA
- KATNAL1 (katanin catalytic subunit A1 like 1): part of, IEA
